GO term: ubiquitin-dependent endocytosis
Species: Drosophila melanogaster
Database: Gene Ontology annotations
Description: Endocytosis of a protein that requires the substrate to be modified by ubiquitination. Several plasma membrane proteins, including cell surface permeases and some receptors, are targeted for internalization by endocytosis, and are thereafter delivered to the vacuole or lysosome, where they are degraded.
Identifier: GO:0070086
Synonyms: ubiquitin-mediated endocytosis
Parent terms: is a endocytosis; is a protein transport; is a protein localization to organelle; is a establishment of protein localization to organelle
Aspect: biological process
Evidence codes: IBA biological aspect of ancestor; IMP mutant phenotype

Genes annotated directly (2):
- Vps25 (Vacuolar protein sorting 25): involved in, IMP PMID:18474623
- neur (neuralized): involved in, IBA
